Meckel syndrome 4
Drosophila melanogaster, Alliance of Genome Resources disease annotations

A Meckel syndrome that has material basis in an autosomal recessive mutation of the CEP290 gene on chromosome 12q21.32.

Identifier: DOID:0070118
Synonyms: Meckel-Gruber Syndrome, Type 4; Meckel syndrome type 4; MKS4
Parent terms: is a Meckel syndrome; is a polycystic kidney disease; is a polydactyly; is a Encephalocele
Evidence codes: IEA electronic annotation

Associated genes (1):
- Cep290 (Centrosomal protein 290kDa): implicated via orthology, IEA based on CEP290 (Hsa)
